# pharyngeal arch 6 skeleton

Organism: Danio rerio
Source: FishEnrichr library Phenotype GeneRIF
Set type: genes linked to the term through PubMed papers that mention both

Genes (9):
caspa, creb3l2, edn1, ephb4a, fgf3, hand2, myf5, nfixa, pak2a
